# lysosomal protein catabolic process

Organism: Bos taurus
Source: Gene Ontology annotations
Aspect: biological process
Evidence codes: IBA biological aspect of ancestor; IEA electronic annotation; ISS sequence or structural similarity

Any cellular protein catabolic process that takes place in a lysosome.

Genes annotated directly (3):
- PLBD1 (phospholipase B domain containing 1): involved in, ISS
- TPP1 (tripeptidyl peptidase 1): involved in, IBA
- VMA22 (vacuolar ATPase assembly factor VMA22): involved in, ISS

Genes annotated directly: involved in, IEA (4):
- CLN3 (CLN3 lysosomal/endosomal transmembrane protein, battenin)
- VPS13A (vacuolar protein sorting 13 homolog A)
- GBA1 (glucosylceramidase beta 1)
- SORL1 (sortilin related receptor 1)

Identifier: GO:1905146
Synonyms: cellular protein breakdown in lysosome; cellular protein catabolic process in lysosome; cellular protein catabolism in lysosome; cellular protein degradation in lysosome; lysosomal protein catabolism; lysosomal protein degradation
Parent terms: is a protein catabolic process in the vacuole
